# tetralogy of Fallot

Organism: Mus musculus
Source: Alliance of Genome Resources disease annotations
Evidence codes: IEA electronic annotation; TAS traceable author statement

A combination of congenital heart defects consisting of four key features including VENTRICULAR SEPTAL DEFECTS; PULMONARY STENOSIS; RIGHT VENTRICULAR HYPERTROPHY; and a dextro-positioned AORTA. In this condition, blood from both ventricles (oxygen-rich and oxygen-poor) is pumped into the body often causing CYANOSIS.

Associated genes (28):
- Bmp10 (bone morphogenetic protein 10): implicated, TAS (Bmp10<b2b2711Clo>)
- Cfc1 (cryptic, EGF-CFC family member 1): implicated via orthology, IEA based on CFC1B (Hsa)
- Cited2 (Cbp/p300-interacting transactivator, with Glu/Asp-rich carboxy-terminal domain, 2): implicated, TAS (Cited2<tm1Ycy>) PMID:12149478
- Dnah5 (dynein, axonemal, heavy chain 5): implicated, TAS (Dnah5<hlb612>) PMID:18037990
- Dock1 (dedicator of cytokinesis 1): implicated, TAS (Dock1<b2b3190Clo>)
- Fgf8 (fibroblast growth factor 8): implicated, TAS PMID:11101846
- Flt4 (FMS-like tyrosine kinase 4): implicated via orthology, IEA based on FLT4 (Hsa)
- Gata4 (GATA binding protein 4): implicated via orthology, IEA based on GATA4 (Hsa)
- Gata5 (GATA binding protein 5): implicated via orthology, IEA based on GATA5 (Hsa)
- Gata6 (GATA binding protein 6): implicated via orthology, IEA based on GATA6 (Hsa)
- Gja1 (gap junction protein, alpha 1): marker via orthology, IEA based on GJA1 (Hsa)
- Gja5 (gap junction protein, alpha 5): implicated, TAS (Gja5<tm1Paul>) PMID:12842919 | implicated via orthology, IEA based on GJA5 (Hsa)
- Hey2 (hairy/enhancer-of-split related with YRPW motif 2): implicated, TAS (Hey2<tm1Uts>) PMID:12372254
- Hira (histone cell cycle regulator): marker via orthology, IEA based on HIRA (Hsa)
- Invs (inversin): implicated, TAS (Invs<inv>) PMID:9664638
- Jag1 (jagged 1): implicated via orthology, IEA based on JAG1 (Hsa)
- Mks1 (MKS transition zone complex subunit 1): implicated, TAS (Mks1<avc6>) PMID:20511334
- Mthfd1 (methylenetetrahydrofolate dehydrogenase (NADP+ dependent), methenyltetrahydrofolate cyclohydrolase, formyltetrahydrofolate synthase): implicated via orthology, IEA based on MTHFD1 (Hsa)
- Mthfr (methylenetetrahydrofolate reductase): implicated via orthology, IEA based on MTHFR (Hsa)
- Nkx2-5 (NK2 homeobox 5): implicated, TAS (Nkx2-5<tm2.1Mwc>) PMID:28352650; TAS (Nkx2-5<tm3.1Mwc>) PMID:28352650 | implicated via orthology, IEA based on NKX2-5 (Hsa)
- Nrp1 (neuropilin 1): implicated via orthology, IEA based on NRP1 (Hsa)
- Ntf3 (neurotrophin 3): implicated, TAS (Ntf3<tm1Par>) PMID:8841198
- Phc1 (polyhomeotic 1): implicated, TAS (Phc1<tm1Os>) PMID:9367423
- Popdc1 (popeye domain cAMP effector 1): implicated via orthology, IEA based on popdc1 (Dre)
- Ptpn11 (protein tyrosine phosphatase, non-receptor type 11): implicated via orthology, IEA based on PTPN11 (Hsa)
- Tbx1 (T-box 1): implicated via orthology, IEA based on TBX1 (Hsa)
- Tbx20 (T-box 20): marker via orthology, IEA based on TBX20 (Hsa)
- Zfpm2 (zinc finger protein, multitype 2): implicated via orthology, IEA based on ZFPM2 (Hsa) | implicated, TAS (Zfpm2<tm1Sho>) PMID:12223418; TAS (Zfpm2<tm1Sho>) PMID:10892744

Identifier: DOID:6419
Synonyms: Fallot's tetralogy; Fallot tetralogy; TOF; Ventricular septal defect with pulmonary stenosis or atresia, dextraposition of aorta, and hypertrophy of right ventricle
Parent terms: is a ventricular septal defect; is a pulmonary valve stenosis; is a Right Ventricular Hypertrophy; is a Overriding Aorta
